Compound: Octoclothepin
Species: Homo sapiens
Database: DSigDB
Evidence: Therapeutic Target Database

Inhibitor (6):
- ADRA1A (adrenoceptor alpha 1A)
- ADRA1D (adrenoceptor alpha 1D)
- HTR2C (5-hydroxytryptamine receptor 2C)
- HRH1 (histamine receptor H1)
- ADRA1B (adrenoceptor alpha 1B)
- HTR6 (5-hydroxytryptamine receptor 6)
